regulation of glycogen metabolic process
Nakaseomyces glabratus CBS 138, Gene Ontology annotations

Any process that modulates the frequency, rate or extent of the chemical reactions and pathways involving glycogen.

Identifier: GO:0070873
Synonyms: regulation of glycogen metabolism
Parent terms: is a regulation of polysaccharide metabolic process; is a regulation of generation of precursor metabolites and energy
Regulates: regulates glycogen metabolic process
Aspect: biological process
Evidence codes: IEA electronic annotation

Genes annotated directly: acts upstream of or within, IEA (7):
- BCY1 (cAMP-dependent protein kinase regulatory subunit BCY1)
- CAGL0D03168g
- CAGL0G09020g
- CAGL0H07667g
- CAGL0I07909g
- PDE2 (3',5'-cyclic-nucleotide phosphodiesterase PDE2)
- RAS1 (Ras family GTPase RAS1)
